Phenotype: intervertebral ligament
Species: Danio rerio
Database: ZFIN single-gene phenotypes, by affected structure or process
Description: Ligament that connects adjacent vertebra. The intervertebral ligament (IVL) connects the posterior vertebral end plate to  the anterior vertebral end plate of adjacent vertebra. For example the IVL connects the posterior end plate of vertebra 14 to the anterior end plate of vertebra 15.  It is typically composed of three distinct layers: the notochord sheath which is mainly type II collagen; the outer elastin layer; and a layer of type I collagen fiber bundles.
Identifier: ZFA:0007119
Synonyms: annulus fibrosus; IVL
Parent terms: is a anatomical entity; is a ligament; part of vertebral column
Aspect: zebrafish anatomy

Genes whose perturbation gives this phenotype (2):
- ltbp1 (latent transforming growth factor beta binding protein 1): (collagen fibril organization decreased process quality) ltbp1<cmg76/cmg76> ZDB-PUB-210516-3; (Collagen disorganized) ltbp1<cmg67/cmg67> ZDB-PUB-210516-3; (collagen fibril organization decreased process quality) ltbp1<cmg67/cmg67> ZDB-PUB-210516-3; 1 more
- scxa (scleraxis bHLH transcription factor a): (malformed) scxa<kg170/kg170> (AB) ZDB-PUB-190518-9
